Organism: Homo sapiens
Source: Enrichr library Rummagene signatures
Set type: gene sets mined from supplementary tables of open-access papers
Resource: https://rummagene.com/

Labelled down (41):
- ABCA1 (ATP binding cassette subfamily A member 1)
- ABCC4 (ATP binding cassette subfamily C member 4 (PEL blood group))
- ACAA2 (acetyl-CoA acyltransferase 2)
- ADAM9 (ADAM metallopeptidase domain 9)
- ADK (adenosine kinase)
- ATM (ATM serine/threonine kinase)
- CDC42BPA (CDC42 binding protein kinase alpha)
- CLIP1 (CAP-Gly domain containing linker protein 1)
- DEFA5 (defensin alpha 5)
- DOCK6 (dedicator of cytokinesis 6)
- FGFR1 (fibroblast growth factor receptor 1)
- FKBP1A (FKBP prolyl isomerase 1A)
- FKBP1C (FKBP prolyl isomerase family member 1C)
- GAB1 (GRB2 associated binding protein 1)
- GNG10 (G protein subunit gamma 10)
- HIBCH (3-hydroxyisobutyryl-CoA hydrolase)
- HNRNPH2 (heterogeneous nuclear ribonucleoprotein H2)
- IGF2BP3 (insulin like growth factor 2 mRNA binding protein 3)
- IGFBP7 (insulin like growth factor binding protein 7)
- IL13RA1 (interleukin 13 receptor subunit alpha 1)
- KCNJ9 (potassium inwardly rectifying channel subfamily J member 9)
- KLHL24 (kelch like family member 24)
- KRIT1 (KRIT1 ankyrin repeat containing)
- LIN7C (lin-7 cell polarity scaffold C)
- MYLIP (myosin regulatory light chain interacting protein)
- NNT (nicotinamide nucleotide transhydrogenase)
- PAK1IP1 (PAK1 interacting protein 1)
- PTP4A1 (protein tyrosine phosphatase 4A1)
- RAD23B (RAD23 nucleotide excision repair protein B)
- RAPGEF3 (Rap guanine nucleotide exchange factor 3)
- RPL27A (ribosomal protein L27a)
- S100A10 (S100 calcium binding protein A10)
- SEL1L3 (SEL1L family member 3)
- SLC13A4 (solute carrier family 13 member 4)
- SLC22A2 (solute carrier family 22 member 2)
- SLC25A24 (solute carrier family 25 member 24)
- ST3GAL6 (ST3 beta-galactoside alpha-2,3-sialyltransferase 6)
- TMEM14A (transmembrane protein 14A)
- TP53TG5 (TP53 target 5)
- TSSK2 (testis specific serine kinase 2)
- UBQLN4 (ubiquilin 4)

Gene list: PMC4147327-oncotarget-05-4337-s002.xls-Down-Gene Symbol
Study: PMC4147327
